fatty acid beta-oxidation using acyl-coa dehydrogenase
Homo sapiens, Harmonizome dataset GO Biological Process Annotations 2015

A fatty acid beta-oxidation pathway in which the initial step of each oxidation cycle, which converts an acyl-CoA to a trans-2-enoyl-CoA, is catalyzed by acyl-CoA dehydrogenase; the electrons removed by oxidation pass through the respiratory chain to oxygen and leave H2O as the product. Fatty acid beta-oxidation begins with the addition of coenzyme A to a fatty acid, and ends when only two or three carbons remain (as acetyl-CoA or propionyl-CoA respectively). (Gene Ontology, GO_0033539)

Link: http://amigo.geneontology.org/amigo/term/GO:0033539
Set type: biological process

Genes (6):
- ACAD11 (acyl-CoA dehydrogenase family member 11)
- ACADL (acyl-CoA dehydrogenase long chain)
- ACADM (acyl-CoA dehydrogenase medium chain)
- ACADS (acyl-CoA dehydrogenase short chain)
- ACADVL (acyl-CoA dehydrogenase very long chain)
- ETFDH (electron transfer flavoprotein dehydrogenase)
